Organism: Homo sapiens
Source: GeneSigDB
Tissue: Viral
Study organism: Human
Platform: RT-PCR
Source paper: PMID 17087938, Table11

Genes (11):
TOP2A, TERT, CDH1, IGFBP3, BIRC5, CCND1, LYVE1, GPC3, PDGFRA, PSMD10, HGF

Signature: Viral_Llovet06_12genes
Table 1. Genes Significantly Dysregulated in Early HCC Compared With Dysplatic Nodules; 5 genes were up-regulated in cancer including TERT  GPC3  gankyrin (PSMD10)  survivin (BIRC5)  and TOP2A  and 7 were down-regulated including LYVE1 (XLKD1)  E-cadherin (CDH1)  IGFBP3  PDGFRA  TGFA  cyclin D1 (CCND1)  and HGF
